Cholesterol biosynthesis via lathosterol
Homo sapiens, miEAA, miRPathDB Reactome mature

microRNAs (2):
hsa-miR-7156-3p, hsa-miR-1260b
